Organism: Homo sapiens
Source: miEAA, GO Annotations indirect mature

microRNAs (7):
hsa-miR-335-5p, hsa-miR-548m, hsa-miR-675-5p, hsa-miR-181a-5p, hsa-miR-21-5p, hsa-miR-7-5p, hsa-miR-22-3p

microRNA set: tubulin deacetylase activity (GO:0042903)
